ELF4 (E74 like ETS transcription factor 4)
Homo sapiens, ChEA3 tissue library, circulatory

Content: genes co-expressed with the factor in samples of this tissue

Co-expressed genes (300):
UBQLN4, PTBP1, STRN4, ATXN7L3, GIT1, SAP130, BAG6, EIF4G1, DCAF15, CHTF8, REPIN1, RAB35, RELA, GLYR1, FAM171A1, ZBTB49, ACIN1, GTF2H4, DNAAF5, PXN, PEAR1, TBC1D13, ZNF512B, PRRC2A, NUP62,
PRKD2, BAHD1, CCAR2, PTPN23, SMARCD1, ATXN1L, ZNF618, MEN1, SETD1A, DPP9, INTS15, ATXN2L, KHSRP, RIPOR1, CARM1, MYD88, HNRNPUL1, HMGA1, CNOT3, ZC3H3, ARHGAP23, PLAGL2, IP6K1, SF3A1, ZNF282,
SMPD4, CSK, CIZ1, CCDC97, TBC1D10B, ZNF142, PRXL2B, VPS37C, EPHA2, ZNF598, RNF40, MOV10, TRIM25, SMARCA4, SRP68, MAP1S, PNMA1, PPP6R1, PRCC, PITPNA, DNM2, SEC14L1, CDC42BPB, POM121, APH1A,
RASA3, RAVER1, CASC3, BRPF3, ECE1, AP3D1, TMEM39B, ESAM, SPINDOC, CHERP, ARF1, NECTIN2, PPP1R18, RAB5C, SMG5, DENND4B, GSK3A, GNAI2, RNF31, NDOR1, CPSF7, JADE3, TMEM109, UBAP2L, INTS5,
RAPGEF1, MICALL1, DAP, CDC37, TTLL4, ERF, ZNF384, XAB2, CRTC2, RANBP10, U2AF2, FBRS, GRK2, SHKBP1, TGFBRAP1, TBKBP1, LRSAM1, FBXO10, SNRNP200, HECTD3, HIRA, AC255361.1, HSF1, SHISA5, LATS2,
MEPCE, ZYX, SOX7, GTF2F1, DGCR8, PRR14, FBLIM1, DOLPP1, MED24, ILF3, PRMT2IP, SH3GL1, BAZ2A, TGFB1, SART1, CCNJL, GORASP1, ZNF777, SMARCB1, FLOT2, SLC45A3, COL18A1, UBE2Q1, FKBP1A, SUPT5H,
NAPA, ROBO4, EDC4, HOXA4, CARD10, ZNF768, CCDC86, CRAMP1, HDAC7, RP11-456N14.6, ENG, ADAM15, TRIM26, ZFYVE1, SMARCAL1, ZNF319, SGTA, COASY, CSNK1D, RAPGEFL1, REXO4, TSC2, MAP3K11, VARS1, PYCR2,
CDH5, TOP3B, BCAR1, PKN1, ZC3H7B, GNB1, SPMIP4, E2F4, NFRKB, NKIRAS2, FBXL19, DGKZ, SIN3B, CAD, NMT1, KDM4D, ARL8A, RPAP1, EEFSEC, PRPF19, SUPT6H, GALE, FHL3, S100A16, GMEB2,
STAU1, EIF4H, HNRNPUL2-BSCL2, XKR8, ZC4H2, PRRC2B, ZC3H18, TWNK, LARP1, EGFL7, GTPBP6, TRIM62, UNC119B, ADPRS, SF1, CCDC71, HOXA1, MSN, PCGF2, PIEZO1, CLASRP, UBE2J2, PSMD3, MTCH1, GTPBP1,
DCAF7, UBE2D2, MBD1, VAC14, FGD5, TRPC4AP, ELAC2, NRROS, SH3BP4, HHEX, WASF2, TBC1D9B, PKN3, MDC1, SLC9A1, HSPG2, INTS1, ZCCHC18, MED16, ZC3H4, ARHGAP17, ZDHHC18, PYGO2, CEP170B, ANAPC2,
PATZ1, FIZ1, TICAM1, ATP6AP1, ESS2, CDC42EP1, SYMPK, ZFYVE19, ADGRG1, ADAR, SH2B3, POLR2A, REXO1, NPLOC4, RAB11FIP5, PRPF8, TRIM47, BRD2, SEC14L1P1, LASP1, KMT2B, GRINA, ATN1, MED15, SND1,
TCF3, CAPN15, PGAP6, DCTN2, VPS11, AP1B1, UBN1, ANKHD1-EIF4EBP3, ETNK2, ZNF205, TXNDC11, UPF1, ZMYM3, PRDM4, MTA1, CDIP1, FLII, CPSF1, GTF3C2, HCFC1, LRCH4, GMPR, CYB561, SRRT, HOXD4
